PMC6148449 F1
Homo sapiens, Enrichr library PFOCR Pathways 2023

Study: PMC6148449
Set type: genes read from a pathway figure of a published paper
Resource: https://pfocr.wikipathways.org/

Genes (10):
SRP72, SRP14, SRP9, SRP68, SRP54, SRP54A, SBDS, SRP54B, EFL1, SRP19
